Set: FLT3
Organism: Homo sapiens
Source: Harmonizome dataset PhosphoSitePlus Substrates of Kinases
Set type: kinase
Association: substrate-kinase associations from low-throughput or high-throughput phosphoproteomics data
Measurement: association by data aggregation
fms-related tyrosine kinase 3. This gene encodes a class III receptor tyrosine kinase that regulates hematopoiesis. This receptor is activated by binding of the fms-related tyrosine kinase 3 ligand to the extracellular domain, which induces homodimer formation in the plasma membrane leading to autophosphorylation of the receptor. The activated receptor kinase subsequently phosphorylates and activates multiple cytoplasmic effector molecules in pathways involved in apoptosis, proliferation, and differentiation of hematopoietic cells in bone marrow. Mutations that result in the constitutive activation of this receptor result in acute myeloid leukemia and acute lymphoblastic leukemia. [provided by RefSeq, Jan 2015] (NCBI Entrez Gene Database, 2322)
Link: http://www.ncbi.nlm.nih.gov/gene/2322

Genes (2):
FLT3 PDK1
